Kinase: PLK4 (polo like kinase 4)
Organism: Homo sapiens
Source: PTMsigDB
Category: kinase substrate sites from in vitro kinase-to-phosphosite screens

Substrates and sites (13):
- PDIA6 (protein disulfide isomerase family A member 6): S227
- PRRC2C (proline rich coiled-coil 2C): S893
- PEX19 (peroxisomal biogenesis factor 19): S109
- NUCKS1 (nuclear casein kinase and cyclin dependent kinase substrate 1): S14
- SET (SET nuclear proto-oncogene): S141
- HNRNPF (heterogeneous nuclear ribonucleoprotein F): S265
- INF2 (inverted formin 2): S1194
- KPNA2 (karyopherin subunit alpha 2): S88
- CTTN (cortactin): S135
- PLK4 (polo like kinase 4): S785; S633; S389
- ZC3H15 (zinc finger CCCH-type containing 15): T345
- SVIL (supervillin): S238
- FTSJ3 (FtsJ RNA 2'-O-methyltransferase 3): S688
